Congenital hypoplasia of radius
Homo sapiens, DisGeNET, all sources

UMLS: C0685381
Class: Congenital Abnormality

Score 0.3 or more (3):
- FGF10 (fibroblast growth factor 10)
- FGFR3 (fibroblast growth factor receptor 3)
- FGFR2 (fibroblast growth factor receptor 2)

Score 0.1 to 0.3 (33):
WNT7A RECQL4 APC CHN1 DHODH FANCB IHH LRP4 NPR2 PDE4D PRKAR1A RAD51C RPL26 RPS19 SHOX TBX3 GDF5 RBM10 TRIP11 EIF4A3 MAFB SF3B4 NIPBL IFT81 DONSON
RFWD3 FANCI SALL4 SELENON ALG12 COL25A1 CCNQ ESCO2

Score below 0.1, mostly text-mined (1):
HFM1
